tongue keratinized epithelium
Mus musculus, Alliance of Genome Resources curated wild-type expression

Identifier: EMAPA:37018
Parent terms: is a tongue squamous epitthelium
Aspect: anatomical structure

Genes expressed here (1):
- Krt15 (keratin 15): (TS27, immunohistochemistry) PMID:21373883
